ADP-ribosylglutamate-[protein] hydrolase activity
Canis lupus familiaris, Gene Ontology annotations

Catalysis of the reaction: 5-O-(ADP-D-ribosyl)-L-glutamyl-[protein] + H2O = L-glutamyl-[protein] + ADP-D-ribose + H+.

Identifier: GO:0140293
Synonyms: ADP-ribosylglutamate hydrolase activity
Parent terms: is a hydrolase activity, hydrolyzing N-glycosyl compounds; is a catalytic activity, acting on a protein
Aspect: molecular function
Evidence codes: IBA biological aspect of ancestor; IEA electronic annotation

Genes annotated directly (3):
- MACROD1 (mono-ADP ribosylhydrolase 1): enables, IEA
- MACROD2 (mono-ADP ribosylhydrolase 2): enables, IBA; IEA
- OARD1 (O-acyl-ADP-ribose deacylase 1): enables, IBA; IEA
